# EIF2B1

Organism: Homo sapiens
Source: Enrichr library BioPlex 2017
Set type: proteins that physically interact with the named protein or belong to its complex
Resource: http://bioplex.hms.harvard.edu/

Genes (15):
BHLHA15 CA14 CLEC3A EIF2B2 EIF2B3 EIF2B4 EIF2B5 GPR183 GYPB NECTIN4 P2RX4 PTGER3 SIGLECL1 STX12 VTI1B
